Hyperplasia
Homo sapiens, Harmonizome dataset DisGeNET Gene-Disease Associations

An abnormal increase in the number of cells in an organ or a tissue with consequent enlargement.. An abnormal increase in the number of (otherwise normal) cells in an organ or a tissue with consequent enlargement. (Experimental Factor Ontology, EFO_0000536)

Link: https://www.disgenet.org/browser/0/1/0/C1290590
Set type: disease
Association: gene-disease associations curated from genetic association studies
Measurement: genetic association by data aggregation from genome-wide association and other genetic association studies

Genes (223):
ABI1, ABL2, ABO, ADIPOQ, AICDA, AKT1, AMACR, APBA1, APBA2, APC, ARHGEF5, ATP12A, ATP2A3, ATP4A, BAAT, BAX, BCL2, BDNF, BGN, BHLHE22, BIRC2, BMP4, BMPR1A, BPIFA1, BRAF,
BRD2, CACNA1G, CALCR, CALR, CBLIF, CCKBR, CCL5, CCR4, CD274, CD40, CD79B, CD80, CD86, CDH13, CDKN2A, CDX2, CEACAM6, CP, CPB2, CR2, CRP, CTNNB1, CTSE, CXCL8, DCLK1,
DCTN6, DEFA5, DLC1, DSPP, DVL2, EGF, EGFR, EHMT1, EPHB2, EPHX1, ERCC1, ERCC2, ERCC5, ETS1, EZH2, F3, FAP, FCGR2B, FOXP3, GAST, GCG, GDF15, GH1, GHR, GLI1,
GLP1R, GPI, GPT, GREM1, GSN, HAVCR1, HDAC1, HDAC5, HDAC6, HDAC9, HDGF, HIC1, HIF1A, HLA-DQA1, HLA-DQB1, HNF1B, HP, IFI27, IFITM5, IFNG, IGF1, IGFBP3, IHH, IL10, IL17A,
IL1A, IL1B, IL2, IL4, IMP3, IRF1, KLF4, KLK3, KRAS, KRT20, KRT7, LCN2, LGR5, MAP2K6, MAPK1, MBD4, MBL2, MCM2, MGMT, MIB1, MIF, MKI67, MLH1, MMP1, MMP2,
MMP3, MMP7, MMP9, MORC2, MPO, MPPED2, MRC1, MSH2, MSH6, MT-CO2, MT1A, MTDH, MTHFR, MUC1, MUC17, MUC2, MUC3A, MUC3B, MUC4, MUC5AC, MUC6, MUTYH, NAT1, NAT2, NEDD9,
NEUROG1, NFKB1, NLRP3, NTHL1, NTRK1, NUDT1, NUDT15, OLIG2, OR10A4, PANX3, PCNA, PDCD1, PDCD4, PDLIM7, PDX1, PECAM1, PGPEP1, PGR, PIK3CA, PIK3CB, PIK3CD, PIK3CG, PRL, PSMD9, PTGS1,
PTGS2, REN, RERE, RNF43, RUNX3, S100A8, SATB2, SCYL1, SDC2, SEPTIN9, SERPINA1, SFRP2, SHH, SLC2A1, SMAD4, SOCS1, SOCS2, SOCS3, SOD1, SPART, STAT3, STK11, STRADA, SULT1A1, TCL1A,
TCL1B, TFF1, TFF3, TGFB1, TICAM2, TIMELESS, TIPE2, TLR2, TLR4, TLR7, TMED7, TMED7-TICAM2, TNF, TNFSF11, TP53, TREM1, TRIM21, TSPAN1, VIM, WIF1, WNT5A, ZGLP1, ZNRD2
